Organism: Homo sapiens
Source: Harmonizome dataset HMDB Metabolites of Enzymes
Set type: metabolite
Association: protein-metabolite associations by manual literature curation
Measurement: association by literature curation

Genes (34):
APOA1, APOA4, APOA5, APOB, APOC3, APOE, CD36, CEL, CES1, CETP, CPT1A, CPT1B, CPT2, DGAT1, DGAT2, LIPA, LIPC, LIPE, LIPF, LIPG, LPL, MGLL, MOGAT1, MOGAT2, MOGAT3,
MTTP, P4HB, PLB1, PNLIP, PNLIPRP1, PNLIPRP2, PNPLA3, PNPLA4, SLC27A1

Gene set: TG(14:0/18:3(9Z,12Z,15Z)/22:6(4Z,7Z,10Z,13Z,16Z,19Z))
Link: http://www.hmdb.ca/metabolites/HMDB42779
